Set: PMC3328281 F1
Species: Homo sapiens
Database: Enrichr library PFOCR Pathways 2023
Study: PMC3328281
Set type: genes read from a pathway figure of a published paper
Resource: https://pfocr.wikipathways.org/

Genes (11):
- AKT2 (AKT serine/threonine kinase 2)
- BRAF (B-Raf proto-oncogene, serine/threonine kinase)
- BRCA1 (BRCA1 DNA repair associated)
- BRCA2 (BRCA2 DNA repair associated)
- CDKN2A (cyclin dependent kinase inhibitor 2A)
- CDKN2B (cyclin dependent kinase inhibitor 2B)
- DOCK4 (dedicator of cytokinesis 4)
- ERBB2 (erb-b2 receptor tyrosine kinase 2)
- KRAS (KRas proto-oncogene, GTPase)
- PIK3CA (phosphatidylinositol-4,5-bisphosphate 3-kinase catalytic subunit alpha)
- TP53 (tumor protein p53)
